Set: GOCC_CHROMOSOME
Species: Mus musculus
Database: MSigDB 2026.2.Mm, GO cellular component
Description: chromosome
Exact source: GO:0005694

Members (1477):
Phf1, Cdk2, Telo2, Ppp1cb, Dnmt3a, Creb3l1, Tada2b, Trim28, Rrp1b, Fen1, T, Pold4, Capn2, Zfp512, Actr2, Tcp1, Mcm6, Etaa1, Ss18, Parg, Sap30, Smc5, Smarca4, Syce1l, Stk38,
Atr, Shld1, Arid4a, Rad51d, Xlr3c, Ddx6, Rnf212b, Pbx4, Slx, Ruvbl1, Cenpp, Smad4, Pcna, Sf3b1, Fiz1, Rbm34, Sirt6, Actg1, Dnmt1, Max, Terb1, Sin3b, Spocd1, Eny2, Rad51,
Ing4, Tinf2, Iffo1, Spin1, Trp53bp1, Rara, Orc4, Skp1, Plcb1, Vrtn, Fam47e, Neil1, Mcrs1, Cenpx, Traip, Mga, Kat5, H2al1b, Peli1, Polg, Stat6, Irf2, Utp6, Hmgb2, Rfwd3,
Rad17, Jmjd1c, Tspyl2, Atxn7, Igfbp3, 1700013H16Rik, Terb2, Usf1, Adnp, Nfrkb, Mcm3ap, Thoc6, Bmi1, Brme1, Yy2, Hmgn5, Mus81, Brca1, Ankrd2, H2ac7, Klf1, Asf1a, Zfp871, Jade1, Alkbh7,
Cdca2, Pbxip1, Gins2, Plk3, Kdm2b, Wdr82, Zranb3, Knstrn, Thoc3, Dtx2, Ercc5, Bms1, Add3, Npat, Uimc1, Terf2, Rpa1, Brd2, Pramel13, Kif18a, Cdc20, Psen1, Pias2, Alyref, Srbd1,
Ark2n, Nhej1, Pwp1, Haspin, Setdb2, Donson, Hmgb4, Kmt5c, Rad21, H2ac22, Nucks1, Tbx18, Taf5l, Klf4, Tbr1, Nup85, Cebpb, Faap100, Arid1a, Zfp277, Cdca7, Brca2, Msl3, Sgo2b, Prr19,
Arpc2, Hand2, Asb7, Rif1, Jade2, Kdm2a, H2bc9, Pds5b, Ddx23, Hnrnpdl, Tcf3, Morc2b, Cenph, Nbn, Alyref2, Zfp207, Xrcc3, Epc1, Prc1, Ogt, H2aj, Pcgf2, Satb1, Ssrp1, Sox2,
Hnrnpd, Relb, Lmna, Mixl1, Ncaph, Rad54l, Wdr43, Tspyl5, Shld3, Samd1, Rbm19, Gins4, Ppp4c, Fmr1, Kat14, Actl6b, Cdc5l, Zfp143, Ehmt2, Polb, Cbx6, H2al2a, Plk2, Rrp1, E2f4,
Ell, Scml2, Mbd5, Kansl1l, Chmp5, Rmi2, Nufip1, Selenoo, Tspyl1, Kat6a, Bysl, Slfn9, Shprh, Trp63, Hmgn2, Kat6b, Calm2, Alyreffm1, Ash2l, Hnrnpa2b1, Ddb2, Tbx4, Arid4b, Top6bl, Kdm5d,
Hsf2bp, Nedd4, Smarcd1, Hnf1a, Dmap1, Arpc5, Pax4, Fbxo28, Tbx5, Slx1b, Carm1, H2al1j, Pcgf3, H2ac15, Nop53, Pias4, Ppp1r10, Gm28919, Cenpw, Rbmxl1, Cenpe, Gm21117, Nr1d1, Esr1, Gm5934,
Tep1, Gatad2a, Setdb1, Egr1, Sirt1, Hdac8, Ep300, Akap8, Hltf, Trp73, Suv39h2, Ss18l1, Dpf3, Acd, H2al1a, Cdx2, Wrn, Cdca8, Emg1, Spi1, Uchl3, Actl6a, Hnf4a, Ep400, Dpf1,
Rnf168, H2bc22, H2az1, Meiob, Id2, Clasp2, Cdc5lrt9, Fancf, Kdm4d, Sfr1, Hp1bp3, Smarcal1, Ppp2r5c, Zbtb38, Wbp2, Setmar, Uchl5, Rev1, Hic1, Stn1, Plk4, Kdm5a, Lemd2, Kdm4c, Nr4a1,
Runx2, Rmi1, Rpa3, Kansl1, Srpk1, Csnk2a2, Rec114, Lef1, Tgm2, Chrac1, Bicral, L3mbtl1, Mis12, Zmiz2, Chd3, Xrcc4, Pgr, Trim37, 1700009N14Rik, Smarcd3, H2ap, Hmgn3, Cenpc1, Gm2012, Xlr5b,
Mpo, Pole, Chek2, Dync1i1, Ercc1, Mcm10, Zmynd11, Recql, Srsf2, Rrs1, Tpr, Setd1a, Yy1, Isl1, Hus1b, Cdkn2b, Jun, Ino80, Yeats4, Rad54b, Nfat5, Chtf18, 4930522L14Rik, Dctn1, Ccnb1,
Meaf6, Top3b, Kif22, Noc2l, Bcl7b, Ngdn, Bop1, Ccnb1ip1, Smc3, Tox4, Dclre1b, H2bl1, Dnttip2, Smarcc2, Morc2a, Gm28102, Padi2, Rxra, Msl1, H2ax, Rfc5, Cbx7, Hdac4, Zbtb46, Tbp,
Ncoa4, Parp1, Tardbp, Slf2, Tfpt, Cecr2, Bub1, Pias1, Irf7, Mael, Setd1b, Eme1, Kat2a, Gm28510, Tbx19, Dync1li2, Fsaf1, Gtf2b, Esrra, Phf12, BC005624, Smarce1, Zbtb7a, Top2a, Firrm,
Mcm7, Armc5, Aunip, Stat1, Tbx22, Gins1, Thap7, Nde1, Prdx1, Spout1, Pole2, Cenpq, Aim2, Bap1, Bend2, Usp22, Ddx21, H2al1k, Sp1, Jarid2, Eomes, Xlr, Chmp6, Numa1, Mcm4,
Zw10, E2f1, Tbx6, Nrip1, Ehmt1, Oard1, Ran, Dynll1, Ercc4, H3f3c, Ubqln4, Hmga1, Psen2, Lrpprc, Syce3, Maged1, Fam120a, Ilk, Hjurp, Fbh1, Setd3, H1f1, Pafah1b1, Ankrd31, Bud31,
Ascl5, Wdhd1, Hells, Zfx, Etv4, Smarcad1, Zbtb48, Kif2c, Phf14, Exosc3, Cdc5lrt8, Zfp385a, H3c1, Sugt1, Chmp3, Bub1b, Ing5, Brd1, Trim33, Dmc1, Nsfl1c, Rnf8, Kmt2e, Poll, Pin4,
Nanog, Psmc3ip, 1700028K03Rik, H2ac1, Set, Gabpa, Clock, Mms22l, Psip1, Mcm2, Usp7, BC048507, Pink1, Xlr4a, Aplf, Satb2, Rarg, Pml, Rfc4, Kash5, Cbx5, H1f10, Zscan4e, Elof1, Chmp7,
Fancd2, Arglu1, Chd1, Gm2030, Cenpo, Cenpl, Myc, Rbbp4, Cenpu, Nek2, Kdm5b, Taf4, Rpa2, Mphosph10, Smarcd2, Top1mt, Chmp4b, Mxd1, Orc2, Arpc4, Msl2, Mcm9, Morf4l1, Prim1, Supt20,
Xpo1, Fbxw7, Rela, Taf10, Ing2, Trim66, Usp37, Mcm5, Smad3, Hmces, Park7, Msh6, H2bc14, Mbip, Mre11a, Tonsl, Hspa2, Cdk4, H2bc27, Smc6, Esrrg, Tasor, Crebbp, Ccnd2, Ago3,
Uxt, Ints6, Trrap, Sun2, Morc3, Jak2, Npm2, Gm20824, Actb, Dyrk1b, Il33, Rhox5, Ppp1r7, Myod1, Cdca5, Nsd1, Tada1, Sirt7, Bod1, Actr8, Bcl7a, Tet1, Hsf4, Mis18a, Nup43,
Incenp, Polr3a, Pias3, Nr1h3, Glyr1, Mecp2, Capg, Sall4, Ing3, Klhdc3, Polr1a, Tbx10, Tmpo, H1f2, Mta3, Paxx, Pcgf5, Ebf4, Chd6, Ppp1cc, H2ab2, Birc5, Hsf1, Xrcc5, Cbx8,
Tnp1, Xlr5a, Rnf212, Srf, Spindoc, Spdl1, Rpf2, Ckap5, Plrg1, Zfp827, Chtf8, Sprtn, Pbrm1, Kif4, Luzp1, Vps72, Terf1, Rfc3, Gata3, Htatsf1, Esrrb, Hsf5, Tspyl4, Xrcc2, Ezh1,
Polk, Chek1, Atf6b, Rad51c, Knl1, Get4, Srsf1, H2ac21, Nhlh2, Taf9, Atf2, H1f0, Smarca5, Sap130, Smad1, Fh1, Nacc2, Rnf40, Rbl1, Bcl7c, Xrcc6, Rnf138, Rad18, Ino80e, Rasl2-9,
Gm29276, Mad2l2, Twnk, Tnrc18, Ppp1ca, Syn1, Dhx9, Ddb1, Dot1l, Nr1h4, Hnrnpu, Cenpm, H2bc12, H2al1e, Plk5, Gon4l, Aff4, Smarcc1, Ncapg, Xpc, Smarcb1, Zfr, Spc24, Cdkl5, Chd7,
Rbbp7, Runx1, Qrich1, Banf1, Gar1, Cdk2ap1, Kntc1, Dync1li1, Fance, Phf20l1, Cenpf, Pdx1, Fancm, Snw1, Zscan4c, Atf7, Sox10, Ints3, Snai2, Rad9a, Hmga2, Mbd1, Lrif1, Terf2ip, Slx4,
Ubap2l, Sycp1, Nsmce2, Polh, Crx, H2bc18, Cgas, Cip2a, Rbmx, Kdm8, Inip, Wdr5, Trps1, Smad2, Alkbh1, Ddi2, Recql4, Ubap2, Zfp800, Spin4, Anapc7, Myocd, Bahd1, Ncapg2, Ska2,
Skic3, Arx, Gm29554, Setx, Prr14, Polr1b, Ncapd2, Dnttip1, Tcf7, Pold1, Ell3, Mau2, Ercc6l2, Taf6l, Zscan4f, Sun1, Dscc1, Nlrp2, Nsmce4a, Orc1, Smcr8, Pif1, Vcp, Ash1l, Khdc3,
Nmnat1, Arpc3, Tipin, Cdk2ap2, Nap1l3, Usp51, Rad1, Epop, Zfp523, Nup160, Nfatc2, Prdm9, Nsmf, Majin, Ttn, Ppp2ca, Ppp4r3b, Gm14525, Dna2, Nsl1, Qser1, Ice2, Hmgxb4, Tal1, Rnf20,
Nr4a2, Eid3, Map3k7, Rad51b, Mki67, Nup107, Syce2, Rad51ap1, Ang5, Gata4, Ezh2, Thoc5, Kansl2, Ube2a, Bcas2, Kifap3, Bend3, Nol7, Zfp276, Xlr5c, Aurkb, Nap1l1, Rfc1, Tbx15, Trp53,
Prm2, Nup98, Syce1, Rest, Lrwd1, H2ac11, Sycp2, Ppp4r2, Sinhcaf, Fancb, Gm21294, Casz1, Zfp524, Trip13, H2ac12, Suv39h1, Ino80c, Arrb1, Men1, Aldoa, Cyren, Brd3, Tex11, Top1, Irf4,
Ufl1, Atxn7l3, Bcl11a, Rad54l2, H3c13, Rnf169, Thoc7, Lig4, Gm20890, Spdya, Arpc1a, Dpf2, Dhfr, Baz2a, Nsmce1, Calm3, Sumo1, A1cf, H4c1, Swi5, Uhrf1, Champ1, Zc3h8, Ppargc1a, Dctn4,
Cbx3, Dffa, H2bc21, Spag5, Fer, Ctc1, Cntd1, Brd7, Sirt2, Pphln1, Mbtd1, Kdm4a, Fbl, Pole4, Chmp2b, Tcf7l1, Tbx1, Dnmt3b, Paxip1, H2bc3, Pax6, Rbl2, Spata22, Hira, Taf9b,
Pou1f1, Tet2, Gm20379, Csnk2b, Parpbp, Wrap53, Thoc2, Bcas3, Ar, Tcf4, Exosc4, Wapl, Pinx1, Nol8, Taf1, Sephs1, Brix1, Pmf1, Cenps, Kmt5a, Adprs, Slf1, Rec8, Ring1, Ppard,
Ikzf1, Rad52, Setd5, Radx, Fbxo47, Sox18, Baz2b, Hnrnpl, Ftsj3, Ddx11, Dhx36, Prm3, Mtcl1, Asf1b, Kat7, Nkx3-1, Xlr3a, H2ac23, Bcl6, Pold2, Dtl, Mlh1, Tex14, Sap30l, Irf1,
Obi1, Swsap1, Dapk3, Gm20820, Wdr4, Ska3, Sfpq, Ang2, Smc1a, Mnx1, Phc2, Dctn2, Jade3, Ppp2cb, Baz1a, Akap8l, Zeb2, Rad21l, H2bc26, Ubr2, Xpa, Mei4, Top2b, Zmiz1, Zc3h4,
Dr1, Irag2, Nipbl, Ndc80, Exosc5, Zfp618, Rbx1, Atad5, Dffb, Ints8, Muc1, H2ac8, Cenpk, Suz12, Nup133, Stag1, Mcm3, Mad1l1, Rb1, Nr3c2, Ruvbl2, Upf1, Enc1, H2ac20, Rbbp6,
Sgf29, Zzz3, H2ab1, Akirin1, Mbd3, P3h4, Hdac1, Aurkc, Tada3, Tasor2, Wdr70, Fkbp6, Ddx18, Phox2a, Brpf1, Taf6, Akirin2, Hdac2, Hormad2, Actbl2, Hat1, Gins3, H2al1o, Emx1, H1f5,
Mllt3, Tex264, Shoc1, H1f3, Rrp8, Sdr16c5, Sf3b5, Gm21996, Anp32a, Mycl, Brpf3, Pelp1, Kdm3b, Kat2b, Pak1, Med1, Brdt, Kdm5c, Utp4, Mlxipl, Actr5, Gata5, Arid2, Hcfc1, Bacc1,
Prkaa1, Faap20, Cenpn, Setd2, Ppp2r1a, Atrx, 4930447C04Rik, Uhrf2, Ing1, Nifk, Tnks1bp1, Msh2, Rccd1, Bicra, Brms1l, Mbd4, Dvl3, Prdm10, Zfp830, Brd4, Rfx3, Tbx3, Exosc8, Hmg20b, H2al1n,
Polq, Cops5, Pole3, Nfe2l2, Prpf4b, Pola1, Plk1, Ercc8, Fancc, Cdt1, Prim2, Coq7, Ercc6l, Nasp, Hoxa13, Zbtb10, Acte1, Zbtb32, Brip1, Topbp1, H1f9, Taf2, Tbx2, Tnks2, Cul5,
Rsl1d1, Ncor1, Parp3, Slfn8, Itgb3bp, Sgo1, Dek, Zwint, Csnk2a1, Anp32e, Kansl3, Loxl2, Nap1l4, Zfp768, Redic1, Phf2, Tert, Trp53tg5, Fanca, Gm7324, Parp9, Supt7l, Phc1, Tcf23, Smc4,
Aptx, Hnrnpk, Mtbp, Zfp42, Hotair, Pou5f1, Fignl1, Gm6121, Cramp1, Chd8, H2bw2, Ndel1, Krr1, Ddx27, Runx3, Llph, Gm1993, Bub3, Lhx3, Dsn1, Kat8, Ldb1, Eloa, H2ab3, Znhit1,
H1f6, Recql5, Ang, H2ac6, Seh1l, Phf20, Ctr9, H1f4, Orc5, Faap24, Prm1, Kdm1b, Nr5a2, Uvrag, Fbxw11, Spidr, Hr, Phf10, Cdc45, Zmynd8, Gm20911, Trnp1, Irf3, Pitx3, Nono,
Mta1, Sf3b3, Dppa3, Xrcc1, Trappc12, Zcwpw1, Polr2a, Actr3, Arhgap33os, Pes1, Helq, Chmp1b, Foxc1, Setd7, Prr3, Dlx5, Brd9, Ncoa1, Cenpi, Hus1, Xlr4b, Ccdc86, Htra2, Polr2b, Wdr76,
Ipo4, Nelfe, Zbtb4, Trex1, Ncl, Sycp3, H1f7, Daxx, Ik, Mybbp1a, Shmt1, Snai1, Foxo1, Cdyl, Cbx1, Exosc10, Sycp2l, Pds5a, Rcc1, Tada2a, H2ac4, Lig3, Nfatc1, Hrob, Ccdc137,
Alyreffm3, G2e3, H2az2, H2ac10, Ncaph2, Ist1, Pogz, Chmp4c, Shld2, Kdm3a, Blm, Chaf1b, Pkhd1, Zfp512b, Prpf19, Atp1b4, Pou4f2, Rfc2, Ten1, Rangap1, Grwd1, Brd8, Hmgb3, E2f6, Tet3,
Zfp330, Hmbs, Hnrnpab, Surf6, Eed, Yeats2, Mad2l1, Nr3c1, Bptf, Nsd3, Cbx2, Uba1, Ppp1r12a, Rtel1, Bcl11b, H2bc1, Eef1akmt3, Ankrd11, Rtf2, Tyms, Samhd1, Cenpa, Tfip11, Hormad1, Cenpb,
Mta2, Fam111a, Rsph1, Creb1, Uvssa, Zfp410, Ube2b, Kdm4b, Gnl3, Supt3, Ang4, Thoc2l, Birc2, Anapc16, Ctcf, Hmgb1, Foxd3, Mrgbp, Ino80b, Macroh2a1, Primpol, Gm21095, Chaf1a, Rcor2, Suds3,
Neil3, Atm, Ercc6, Esco1, Chd1l, Usp11, Supt16, Meikin, Was, Mbd2, Kdm1a, Chd2, Gm21858, Camta2, Smarca1, Pot1a, H2ac13, Eme2, Nup37, Cenpt, Zfp57, Kmt5b, Basp1, Mef2a, 4930402K13Rik,
Dntt, Gm29866, Tcf7l2, Stat3, Smc2, Rad9b, Ice1, Hdac5, Actr6, Fbxo11, Ahdc1, Creb3l2, Nabp2, Smg6, H1f8, Chmp1a, Zwilch, Nap1l2, Ncor2, Nol6, Nabp1, Pola2, Orc3, Apc, Smc1b,
Tnks, Timeless, Flywch1, Hmgn1, Epc2, Pnkp, Hes1, Nusap1, Mlh3, Ubr5, Nuf2, Mcm8, H3f4, Sin3a, Slc5a8, Esr2, Zswim7, Hmbox1, Top3a, Morf4l2, Bod1l, Hdac3, Hif3a, Phox2b, Hpf1,
Nsmce3, Thoc1, Skic8, Dynlt3, Prkdc, Rsf1, Calm1, Nr6a1, Rcc2, Rev3l, H2al1m, Prdm16, Xlr3b, Ppp2r5a, Ttk, Tbx21, Etv3, Pold3, Ebna1bp2, Taf7, Aurka, Rnf138rt1, Iho1, Taf5, Stag2,
Srpk2, Spo11, Ahctf1, Myt1l, Msh5, Helb, Exosc9, Baz1b, Nsd2, Sphk2, Calcoco1, Clasp1, Ncoa3, Vrk1, Esco2, Rnf2, Banf2, Smchd1, Tle3, Fancl, Srcap, Sgo2a, Cenpv, Gm4297, Foxh1,
Cdkn2a, Brms1, Ctps1, Wrnip1, Chmp2a, Pot1b, Brd8dc, Oip5, Ino80d, H2ac24, Ankrd17, Nr0b2, Spc25, Gatad2b, Rad50, Tubg1, Dnmt3l, Cfdp1, Gpatch11, Msh4, Parp2, Fancg, Tuba1a, Smarca2, Myo1c,
Hif1a, Cdk11b, Tbx20, Pawr, Pum3, Ska1, Pou4f1, Trim24, Taf12, Ctnnb1, Cops9, Arid1b, Msl3l2, Chd4, Cited2, Gm28961, Usp3, Zscan4d, Prmt5, Rassf2, Sec13, Nfkb1, Tcf12, Ncapd3, Macroh2a2,
Cpsf6, Rhno1, Dmrtc2, Rbbp8, Ints7, Aff1, H2ac25, Mphosph8, Sall1, Orc6, Mdc1, Chd5, Mis18bp1, Tex12, Bnc2, Nscme3l, Zscan4b, Ints15, Exd2, Ccar2, Mbd6, Hlcs, Tnp2, Klf2, Stag3,
Vdr, Fank1
